Organism: Homo sapiens
Source: Harmonizome dataset HMDB Metabolites of Enzymes
Set type: metabolite
Association: protein-metabolite associations by manual literature curation
Measurement: association by literature curation

Genes (12):
ABCB1, CACNA1C, CACNA1D, CACNA1H, CACNA1S, CACNA2D1, CACNA2D2, CACNB2, CACNG1, CYP3A4, CYP3A5, CYP3A7

Set: Nitrendipine
Link: http://www.hmdb.ca/metabolites/HMDB15187
